Gene list: ZKSCAN5
Species: Homo sapiens
Database: Harmonizome dataset JASPAR Predicted Human Transcription Factor Targets 2025
Description: zinc finger with KRAB and SCAN domains 5. This gene encodes a zinc finger protein of the Kruppel family. The protein contains a SCAN box and a KRAB A domain. A similar protein in mouse is differentially expressed in spermatogenesis. Two alternatively spliced transcript variants differing only in the 5' UTR have been described. Additional variants have been found, but their full-length sequences have not been determined. [provided by RefSeq, Jul 2008] (NCBI Entrez Gene Database, 23660)
Link: https://ncbi.nlm.nih.gov/gene/23660
Set type: transcription factor
Association: target gene-transcription factor associations predicted using known transcription factor binding site motifs
Measurement: association by computational motif search

Genes (2500):
UCMA, SYCE3, MAP1S, PPP2R5C, SERPINF2, H4C15, LINC02893, PLPP2, ASPHD2, ENPP6, SLC39A13-AS1, GRIK5, ANO7, UBE2L5, SLCO2B1, PPAN-P2RY11, SPRING1, CTCFL, ZNF395, LMBR1, RNFT2, SLC38A1, KCNQ2, IGLON5, MARCHF4,
SPPL2A, NOVA1, MAP3K15, CT45A8, KLK8, TSPYL2, HOMER2, SPATC1L, BAIAP2L1, WDR45B, MAGEC1, XRCC1, RCAN3, LINC02762, AZIN2, FLII, NME8, CAMK2N1, ISY1-RAB43, GCGR, PGPEP1, GALNT15, ZC3H4, SMAD2, MOGAT2,
SAE1, SLC35G5, GOLGA6L1, USP34, TSPAN32, TMEM164, GOLGA6L24, PBX2, CMBL, ING3, RTP3, PABIR2, PRR3, CRHR1, IQUB, KRT7, KRTAP10-3, PRKCA, RASIP1, CARD11, PTPRH, ASTN1, PEMT, SPATA6, H3C7,
PDE9A, LEF1, GOLGA6L6, NECAB2, VTA1, MYCBP2, LMNA, MEX3A, CSF2RA, KCNT2, WEE2, DENND11, NXT2, GPR83, HOXD3, SLC8A2, CACNG4, GRID1, KRTAP5-11, DYNLL1, PHF21A, DHX34, TMEM240, MOGAT3, GEMIN4,
HPCA, H2BC4, GSDMA, PTMS, KRTAP5-7, GRIN2B, FA2H, CDK16, P3H2, RFLNA, CHD3, HMGCL, CLCF1, MRGPRE, KRTAP2-2, PLXNB2, LRP5, FAM120C, TMEM121B, FOXK1, ELOF1, PCSK5, SPRED2, CADPS2, GOLGA6L26,
CDH24, IGSF21, LDB2, ENAH, PAH, ZNF579, MPP3, SKAP1, AURKAIP1, GSDMD, ZNF512, SIGLEC15, UCP3, PRDM11, DTX3, NOD2, XKR7, ADCK5, EFCAB6, CSE1L, FMC1-LUC7L2, IGF2BP2, KCNV1, TIAL1, ULK1,
AMOT, TBC1D10A, APCDD1, REXO2, SYNGR3, SH3PXD2B, IRX5, CD300A, SOS1, GDNF, PRR29, R3HDM4, AHCYL2, LHFPL3, CT45A7, DNAJC5, PEA15, SHOX2, CNRIP1, ATP2B4, SUMO2, HCK, SHOX, TMEM229B, ALCAM,
UNC5C, DACH1, TPT1, INSYN1, CFAP43, CT45A10, KLK6, CHSY3, SLC9B1, HLA-DOB, CRB2, SLC16A2, PDE8B, SMOX, TTLL9, DUSP15, TESMIN, B3GNT8, NMBR, PPP1R18, KIF20B, KSR2, TUT4, SURF1, NPAS2,
NCCRP1, SEMA3F, ZDHHC13, LTBP3, ASCL1, ADCY8, GOLGA6L2, UBR5, EPX, KLHL35, FRMD1, LY6G6C, RINL, KCNK15, FGF1, NANOS3, ZEB1, TPGS1, TK1, AFMID, KCNH8, PRKD2, NANOS2, FASN, ZDHHC7,
CSAD, RAET1L, TRAF6, RAG1, KCNMB3, TMEM145, TESK2, DNAJB8, INTS6, LAG3, PHAF1, SPNS1, S100A9, PHF12, CCDC122, RORA, BCKDK, SPACA5B, PINX1, LRTM2, DENR, DDIT3, TCEAL1, OXCT1, ATP6V1B1,
FBXL15, XAGE1A, MRPS34, LGALS7B, ARMC3, VEZF1, KHNYN, TSKU, RAB28, RNF121, BTG1, ZFAND5, U2SURP, PRKCSH, BCL11A, CELF3, BCL3, MYL6, SASH3, TMEM31, HNRNPF, ARHGEF1, CCN2, SKIDA1, PYDC1,
B4GALT5, CSPG4, PIGM, MIA3, SNX33, ETF1, GAREM2, TSHZ3, HEBP1, USP27X, RSF1, SCUBE3, ARHGEF5, MINDY4, PDS5B, MRGPRX3, CC2D1B, PURA, SLC25A37, VSTM2L, TWIST1, TP53I11, CAMK1D, TOP1MT, COMMD3-BMI1,
TRAPPC9, SSTR3, KDM2A, ITM2C, FOXF1, CD177, PARG, GNL1, SMIM10L2B, LIN28A, ETV7, VAMP7, NKD2, UST, NPNT, PXDN, SMURF1, NCF4, EPN1, KRTAP10-2, ACOXL, MAMSTR, CNOT2, FZD7, EIF4ENIF1,
TPSD1, AQP5, KRTAP10-1, GDF6, PIGU, HES3, H2AC11, ERVK3-1, MEST, NBPF12, AKAP17A, ISL1, CDCA5, ZFPL1, ZNF646, ZNF668, PEDS1, SH3BGRL, WSB2, ZNF185, HPCAL4, SESN2, CTNNBIP1, PSCA, STEAP4,
NDUFV1, TOMM6, TTF2, ITGA7, ZNF641, ISLR, ANGPTL6, NUSAP1, PIP4P2, DLG5, GNG14, CD1E, LIN7A, GOLGA6L7, ITGB7, FRS3, PTPRD, NABP2, COX7A1, SRRM3, SNRPA, DMRT3, PILRA, TESK1, ALG11,
THOC6, NKAIN1, PGM2L1, ASAH1, NPAS3, KYAT1, TTK, SHISA7, KEL, LRIT1, AMER1, TCP11L2, CNFN, ZNF384, CCNF, IFNL3, TEX9, TP53INP1, POLR3C, RNF115, LRIG1, MAX, OR10Q1, KRT6A, ENOX1,
NR1D1, COL5A1, ATP7B, PJA1, KRTAP10-5, CORO1B, PDE8A, TMED7-TICAM2, PRSS16, POLR2H, SPAAR, RABAC1, WBP1L, TBX1, CLCN2, CUL3, DENND3, KCNC4, GOLGA8G, NLRC5, FOXA2, AK1, PLEKHM1, KRTAP5-2, EPS15,
LY6G5B, ATP6V0B, NLRP4, MTCL1, KCNJ10, RTL8B, ANGPTL8, SSTR5, LRRC30, MKRN1, CYP26B1, SHKBP1, BACC1, PANO1, HOXC13, CCDC116, VSIG10L, FAM47E-STBD1, EPCAM, C1QTNF5, OPN1LW, CDK9, ATXN2, NR6A1, ALPK3,
AP1S2, CHCHD2, LY75-CD302, TMEM242, FCRLB, PNMA3, RIBC2, SMC1B, DHDDS, GATAD2B, HRK, FAM234A, TNFRSF4, IGF2BP3, INTS12, GOLGB1, ZMYM2, NUDT19, NAA38, FBN3, DLL4, HAPLN4, BAD, ZFP36L2, PDLIM2,
TTLL10, WDR47, MDGA2, CACNG8, HOXD13, TPBGL, DMBX1, TLR5, ZNF703, ANKRD17, APPBP2, LYPD8, SALL4, TLNRD1, STPG2, GSDME, UACA, SP4, EVA1B, FAM131B, PXDNL, RPS6KL1, EMP3, ARPIN-AP3S2, INO80,
MPPED2, SP6, ARMCX5-GPRASP2, ARPC4-TTLL3, SMIM24, PARD3, IRF2BPL, SLC35G4, EFNB3, AP2A2, TOR1AIP2, SOCS4, MS4A12, ARFGEF1, DIAPH1, PDLIM7, VAX2, TRPV6, PAM16, SMC6, GAST, VPS53, SYP, NFS1, OR8U3,
ARHGEF40, DCAF12, COL20A1, CCNY, COG2, RIPK2, CRIP3, ZNHIT1, TUBB3, TARDBP, CTU1, TBL1Y, PSG6, TUBB4A, TUBA8, MEIS3, YIPF6, CISD3, HINFP, OCIAD1, SIGLEC11, ZBTB49, MYF6, NDUFB11, ROMO1,
GSG1L2, UTP14A, NPPC, IGSF23, ACSL4, DEPDC4, STK4, SERTAD2, SLC22A25, KRT17, ESRP2, MBD6, NCK2, FAAP100, DOCK11, RHOT2, MMS19, UNC13D, BLOC1S1, CHRDL2, IRGC, SCGB1A1, GOLPH3L, SV2C, ZCCHC2,
PRG2, LLGL1, OR1D2, BGN, MSX1, PRR30, PELI3, FOLR3, ZFYVE28, MRPL44, ALG1L2, SENP7, KLK1, FGD1, EME2, C1QC, KCNF1, SYNGAP1, LRP1B, ZFYVE27, TENM1, ETFB, ACCSL, DMRTC1, GPR174,
KRT6B, ENO3, MCEMP1, ALKBH5, GIT2, PCSK1, ADCY5, PJA2, TSTD1, KCTD13, OGFOD1, SLC25A47, SRGAP2B, CYSLTR2, MAGEL2, MMD2, TMEM221, SPEM1, HHIPL1, GPC2, MYMK, RFC4, JPH4, CCSER1, DLK1,
TMEM35A, ODF1, CEP131, MYPN, HADHA, ZNF761, FZD2, WNK3, EFEMP1, NOVA2, ZNRF3, ABI2, ERG, PNPLA6, BLM, PRPF40A, SERPINH1, ADAMTS3, PTPRJ, SLC4A7, DMAP1, ZFP28, PABIR3, MAP3K13, PUS1,
USP32, ACTA1, ATP6V0C, SLC9A5, ABCC12, MKS1, ZSWIM9, UMAD1, NDUFA7, COL24A1, MRPL11, RD3, KCNN3, ACSF3, YWHAG, SERPINB12, DAGLA, NHSL1, DNM1L, TMEM107, ZBTB25, ZFPM1, KCNH6, MAGED4, PSD3,
NPY4R2, OPTC, CHEK2, PLCD3, ITGA9, PIK3R3, PLEKHH1, PTGES2, IL17RA, CD22, EBAG9, OR4F17, VPS4B, KLLN, MLDHR, KCNE5, TTR, IFI27L2, SEMA6D, RAB5A, ENC1, PTPRA, SGK3, SNTG2, MPC2,
MRPS2, RAI14, POU3F2, GPR26, PRAMEF8, KLKB1, H2AX, SALL3, JAG1, GAL3ST3, STYXL2, PHF20, NDNF, SMG1, RSPH3, OR5I1, NOG, ATP9B, RASA3, HTRA2, SIGLEC1, ST14, TRPC4, GAB2, CCBE1,
CACNB4, GKN1, RAB35, AMMECR1L, COL13A1, ACVR1B, OTUD7B, AP3B2, MRPL53, NADSYN1, ARHGEF17, MAPK10, SCN3B, IRS1, SAMTOR, CEACAM5, SALL1, STAU1, WBP4, SMIM29, TRAPPC1, CNTROB, NTRK3, BSX, ATG9B,
CCDC120, NDRG4, JAKMIP1, LRP12, TRPC5, MLXIPL, H2AB2, SLC43A1, THSD7A, TSC22D1, WWC1, CRTC1, PLPPR4, SENP3, ODAD1, MSRB2, ATP5PF, ANKRD30BL, SACK1C, PTEN, LTO1, EFCC1, KIR3DL3, HMGCS1, CNIH3,
PAX2, UBA3, PTPRF, RAB22A, CDHR3, ATXN7L1, POMC, CDO1, PTPN9, ABHD16B, TMEM126B, PAFAH1B3, CIZ1, NHP2, TRAP1, KLHL17, NOC2L, TIMP1, CEND1, NKX2-2, SUSD1, SIPA1L1, UPP2, CLIP3, NR1H2,
CUEDC1, SIRT1, SLC25A1, RHPN1, TMEM37, NCOA5, ESAM, USP37, LINC02210-CRHR1, NCS1, SLC16A3, ISG20L2, SLC35F5, ZBTB44, CIB2, IDH3A, PRDM16, THBD, GRB14, LRRC7, PRICKLE4, SPTB, KIFC2, RNF103-CHMP3, RUNX1,
TYR, SND1, IL2RB, HNRNPDL, FBXL4, TTLL8, RNF175, ZFP41, SHISA5, RUSC1, BRWD3, CDIP1, FOXE3, DMTF1, KRTAP26-1, JAZF1, PARK7, PRSS22, IL9R, ZNF527, AIF1L, PLD4, GOLGA2, NOTCH4, RFPL1,
RCOR2, KRT14, ALG10B, WDHD1, ZBTB46, FOXH1, PPP1R16A, PCDH7, ABHD17A, TPR, C1QTNF8, LSR, CCNI, TBC1D26, TBC1D21, LCA5L, AIFM2, KHDC1L, ZBTB7B, ZBTB24, FAM221B, ALDH4A1, PEX26, DHRS3, KCNJ9,
MRPL55, CALCR, PRMT6, TRERF1, PSMD13, CC2D1A, BRME1, SLC38A3, PTGS2, APOA1, OPN1MW3, HYDIN, SCGB1D1, RNASE1, NEDD9, MED12, ANTXRL, BTN3A1, TNS1-AS1, GOLGA6L10, IDNK, DTNBP1, EXOC7, NPPB, PACC1,
GOLGA8R, GOLGA8K, ZNF83, CIMIP2B, FCRL1, TRIM6-TRIM34, GLP2R, MLST8, LDHD, OR2M7, TNFRSF10C, GOLGA6A, SCN4A, ZNF888, CRABP1, PLA2G4E, ZNF511-PRAP1, GRWD1, CDHR5, SERPINE1, GPR12, TNFRSF10B, CAMK1, KLK2, CCN6,
USP39, IRF4, TICAM1, ADD2, CXXC4, FUT6, CHML, KCNV2, CD99, ALOX5AP, SLC25A34, RGL2, ZNF556, PLTP, MAP9, PTCHD1, CCNC, ST8SIA2, ACTL6B, SEMA4G, CBY1, PSG4, C1QTNF4, CUL9, MMP19,
FDX2, MRPL3, CCR3, SLC38A10, FBXW7, TMEM255B, PRCD, GRID2, ITGB1BP2, SLC6A14, CCDC92B, MSANTD2, CACHD1, TMEM220, LRP8, JMJD8, VAT1L, HEG1, PADI1, OPA3, SLC4A8, EPHB1, FAM32A, GOLGA8O, EFCAB14,
UPF2, TAS1R2, RND1, MMP15, STK32A, DNMT3B, ZNF845, TCF7L2, LGALS12, COL4A5, CLTRN, RGPD6, IRAK3, BTN2A2, USP33, RING1, SLC34A1, TYRO3, CHRM1, ANO10, NPRL3, RNF139, SPATA12, PHF1, NR1D2,
MED27, NACC2, ANKRD37, ICAM1, GALR1, ITPR1, PRAM1, BLVRA, SPTAN1, POC1B-GALNT4, SNX13, H2AC19, RAB15, ZNFX1, TPPP2, FSTL1, CCDC136, DEFB4A, MTMR9, KRT6C, OR6B2, ITGB3, SOX5, CD200, VANGL1,
PDCD1LG2, EMILIN2, LRBA, SLC16A8, UNC80, MTPAP, DCAF6, BHLHE40, ENTHD1, SYNPO2, PAX4, SENP1, EPS8L2, PEX12, WBP2NL, CD1C, ATP2B1, DUSP28, DOK7, DNPEP, INTS10, SEMA5B, SEPTIN5, FTHL17, DNAJC4,
SUN1, OTOG, TCIRG1, OR2T34, CYB5R1, CGB1, PPIH, ISL2, SYS1, CHKB, HLA-G, MAB21L2, STX1B, BRIP1, LMTK3, GAB4, TXN2, RALGAPB, CNOT4, KRT83, WDR4, NDUFV3, CCSER2, ZSCAN18, HNRNPC,
SPSB3, KRTAP8-1, ZP4, RIC8A, SOHLH1, RALY, DRD5, GPR42, PUS7L, CDH15, REV1, CASS4, MPZ, MAGEA3, SCN1B, NKX6-3, PTPMT1, SIGLEC9, IL17RC, B3GNT7, CA14, SHROOM4, HCAR2, NSUN6, EFS,
PPP3R2, LINGO1, C2CD4B, SIGLEC5, TRRAP, SLC9A7, KCNH3, PCDHB16, KDELR3, HERC4, CTDNEP1, SERPINC1, CCAR2, KLHL27, SATB1, NHLRC1, NOTCH3, PRRX2, HLA-DOA, SMG7, STRN, ZAP70, ITGA3, PTGER3, PDCL,
SLC6A20, STK24, WFIKKN2, METTL21C, HTR1F, SOBP, SOCS5, KIF1C, NDUFA10, ADCY2, NLRP3, KCNG2, FMNL3, CCDC13, AK9, PLK2, DAND5, MRPL23, DYRK2, CILP, ACD, RANBP3, HMGCLL1, MCIDAS, XKR4,
MRPL51, CXCR5, NFXL1, SAMD4B, RSBN1, POM121L2, CREB3L3, DOK5, HTR1A, DOCK2, TIMM10B, ARFIP2, INAFM1, CARD16, HERC2, RPL26, KRIT1, ANKIB1, R3HCC1L, CYP2W1, PHOX2A, FERMT1, TANK, PAWR, ZNF385A,
B3GALT4, MTARC1, PHOX2B, MZB1, KRI1, CYP26C1, SAFB2, MEF2D, UGGT2, ADAT3, TYROBP, ITPK1, NCAPG, DCUN1D5, GALNTL6, LILRB2, CDH23, SEPSECS, BTN3A3, OR2Y1, SERPINA4, SERPINA5, ZP2, RBPMS2, SF3A2,
PXMP2, OXER1, ARRB2, CLEC11A, ZNF318, STXBP1, APOC4, TCEAL6, LHX6, SPATA17, SDC4, UGT1A7, IKBKE, AGPAT3, ZNF667, TTLL13, EMC4, BAZ2A, HIP1, LIMK2, PAQR5, NXPH1, MAGEB17, KRTAP5-10, NPIPB8,
USP25, CADM4, ST3GAL1, RRP36, ING1, METTL24, FOXI1, SLC66A3, SPACA7, CSMD2, NUP54, PLPPR3, MTFR1L, LACRT, SHMT2, KCNAB2, SETD7, H2BC5, RPRD1A, SRRM4, RBPMS, APAF1, SLC25A35, SIGLEC12, TNFRSF13C,
CAMK2G, ADAMTS2, ZNF501, USF3, CCDC92, EFHB, PDE1B, PPIL2, MYL4, SLC41A1, CPEB4, NOL10, SSH2, PLPPR2, VIPAS39, CCDC137, FAM227A, SLC25A21, CREB3L1, DNAJB7, BPIFA2, CAMK2D, SAMD14, COPS3, PAQR9,
HLA-DMA, SPOCK3, GNG5, LRRTM1, TRIB3, MORN5, FOXD4L4, PPIAL4E, SLC12A2, CACUL1, NETO1, SLC6A8, PRKAA1, MEX3B, MRPS26, TMEM121, PTPN4, WWP1, PPP3CC, COLEC12, DCDC2, PHACTR3, HAS2, ZIC5, DCHS2,
DGKH, EOLA2, TMCC1, ANP32A, FAM78A, MMP21, CNOT6, HOMER3, COL8A2, CXCL2, NCOA4, FSCN2, SIRT7, MKRN2, TGIF2LY, PDZD2, PRTFDC1, SPAST, MBTD1, STAG3, TERB2, LRRC15, PYGM, GABRA6, CAPZB,
WNK2, BICC1, VTI1A, EZR, LIN9, VENTX, ATXN3, RBM3, TIMM17A, OR1J1, NDUFAB1, CPT2, RPL38, SGCA, OR4K1, SH3D19, SP8, TMEM275, ARL4A, MLLT3, SEC14L3, AAMDC, SMYD4, POM121L12, FOXC1,
FANCD2, RAB4B, XKR5, MED13L, RIMS3, IQCF2, KCNIP3, GARNL3, CEMP1, CLINT1, PHLDB3, TIAM1, ARHGAP6, MRPL20, SLC28A1, RTL4, PELI1, NUDT12, H3C13, OPRD1, BRINP1, METTL25B, STAC2, SLC35G6, AAMP,
KRTAP2-3, DIPK1A, PSME1, CD2BP2, LIG4, PROC, RNF217, KCNA5, PIERCE1, POLR1E, METAP2, VPS54, DCAF1, ENKD1, HTR3E, AFG3L2, UQCR10, NRP1, OMP, LIPC, NEK10, TMPRSS4, ZNF574, AQP12A, TWSG1,
KRT16, PTGR3, DOCK7, ADAM33, TMC8, COX8C, BTBD8, GBA2, ARID3B, XAGE5, GJD2, SLC7A6, C1R, HMGB1, OR4D1, ZGPAT, CRLF2, ARHGAP26, INHBE, ARHGEF3, TRMT61A, ZYX, PTPN14, CEP72, KCNG1,
CNTLN, POLK, UBE2L6, TCAP, ZBED8L, CXCR4, STAT5A, STARD6, IL4I1, TMEM91, SHANK1, TRABD2B, MAFB, AGRN, EDN3, INSYN2A, APOC2, GABRA4, DBT, RGS17, SYT10, HHATL, ALDOC, ABCC4, PGAP1,
SLC18A3, KANK2, ZNF853, DDX18, FNIP1, MECOM, FGF10, ADM2, RGS7, BRAF, RALB, GLIPR2, SLURP2, COL27A1, KAT2B, CYBC1, B3GAT1, MTX1, MARCHF10, RPS28, TRIM67, BRK1, KIF12, E2F6, P4HTM,
CPVL, ZNF696, GPN3, VGF, FBXL17, TBC1D5, MRPL40, RAB6A, KIF9, ZNF862, EIF6, CST2, SLC5A3, GPANK1, HLA-C, ARK2C, PRPSAP1, NEMP1, NLGN1, CSMD1, LMTK1, CCDC74B, RNF6, CABP7, XYLT1,
GLUL, MPP2, PID1, ZNF281, HS3ST5, SLITRK1, AXL, MED15, GJD3, POU4F2, PTGFRN, H1-0, ANKDD1A, RGMA, LAD1, ADAMTS5, NUDT11, BTBD17, IL3RA, LEPROT, PAPSS2, KDELR2, KLHL32, DCAF11, KIRREL3,
SEC14L2, USP46, FNDC10, SBK2, ENOPH1, DDX59, RAI2, CNST, VPS37D, ATP2A2, ABHD11, LRRC20, TAF11L2, FCER2, S100A13, BTNL9, EBF4, ZMAT2, SYNM, ZC3H12B, ZC4H2, CYB561A3, OTOP3, MAGEB2, CCDC88B,
NT5C1A, PDSS2, ZCCHC3, YTHDF3, GDPD3, OR10G6, PADI2, CFP, MAPRE2, SLC48A1, PSORS1C1, SLC30A2, GP9, SEPTIN3, SLC6A1, CAVIN1, HAL, ACSS2, PEDS1-UBE2V1, TAF11L7, HELZ, GMPR2, ARTN, SCGB1D2, RPL27A,
TRIM66, MIPEP, PACRG, OR10H5, HTRA1, SUPT20HL2, PRR35, GIMAP8, CNTNAP1, CYB5R4, ZNF133, LHX8, KIF3B, HSPB9, RBMS1, NTSR1, KCNIP2, UBTD1, TUBG1, ADAT1, KCNJ15, ALOX12B, POC1B, PKN1, OR10AC1,
FNDC5, CLEC19A, PIP5K1C, PRKN, MPIG6B, ASPM, TGOLN2, HNF1B, CFAP276, AP2A1, SPECC1, GK, MSH2, MIOX, DRAM2, TRPV2, FAM20B, CASP8, ZNF785, CCL3L3, HS2ST1, KCNE1, MAP1LC3C, APOL1, ZMIZ1,
EEIG1, TRAK1, SPEGNB, PRR20G, SIRT3, EHMT2, MARVELD3, CDC6, ACVRL1, UGT1A10, SMIM23, CCDC47, P2RY4, CEP128, TBCCD1, ARHGAP10, SPMAP1, POLL, ECRG4, KRABD1, SCIMP, CD44, GPR61, SEMA3B, RAB41,
SUGT1, NPY1R, HMG20B, IL6ST-DT, ZCCHC9, ZSCAN9, TMEM208, IMPDH2, HAUS1, ATP5F1A, ICAM2, DCAF12L1, CBY2, SCFD2, ROM1, CENPVL1, CRYGN, SHISAL2B, STK39, REPS1, MANEAL, GTF2A2, GPATCH2L, CASC3, LYAR,
CLEC5A, NALF2, CSF3, AURKC, NFYC, CIART, LHB, CATSPER1, NTS, HTR6, MYB, MYH3, CHD6, HECTD4, SPMIP5, DCTN3, MAPK15, GSTT2B, DYNLT1, PTPRE, NCOA3, WRNIP1, SPNS2, MUSK, ABAT,
DLGAP4, RUMY1, CCDC86, TSC1, ERICH3, TULP4, RTL1, SLAMF8, CSF1R, MOBP, DLX1, ADNP, TMEM60, SOAT2, ZNF611, PRICKLE1, HLA-DPA1, TMEM119, SERPINB8, WNT3, WNT9B, TIGD2, FAM13A, SBDS, INPP5F,
HILPDA, KRT5, VAV1, WNT10B, LTB4R2, PPIE, PCGF5, XPO1, SMIM33, SCYL2, HCCS, PANK2, CDK12, NTNG2, NF1, STARD3, DNAJB2, MAB21L4, TMEM126A, SUCLG1, SLC52A2, IDO2, RPS6, CLDN15, CDCP2,
SF3B4, ZFP1, ZNF529, ERAP1, PRPH2, USP44, ZNF470, OR10G2, SEMA4A, KCNB1, DPEP1, PDXK, HMGXB3, TMEM238L, KRT81, AFF3, SAMD8, EEF1A2, DLST, FOXO4, EIF1AD, PILRB, LRRC10B, ADRA2C, TWF1,
RNF11, SH2D3C, FLAD1, ZNF562, RPP21, GJC2, FREM3, TTC24, MED12L, RASD2, ZNF740, CCL3, ZNG1C, EPB41L1, ZNF860, UTP15, ANKRA2, HSD11B1L, MICOS13, SLC22A6, UBXN1, RTN4R, PTRH2, VPS16, ZNF541,
DCANP1, RHOXF2B, MAN2A1, CELSR2, ZMYND15, PPP6R1, RASGEF1B, ASXL1, CSNK2A2, SMIM44, SMIM5, RAB3GAP2, AADACL3, SAMD11, NDST2, CTTNBP2NL, DLX2, SNRPD3, GUCD1, PGBD4, AHCTF1, WRAP73, LILRA6, DEPP1, LLGL2,
MORF4L2, RTL8A, PKIA, TMEM69, GPBP1L1, THY1, SP140, EXOC2, CATSPERQ, TMEM259, EDARADD, CRHR2, CCDC24, PCMTD2, RBBP6, OR52K2, TMEM161B, CIROP, HRNR, P4HA2, HCFC2, CDIPT, LNPK, PTPRR, C5,
FNBP1L, GPER1, ASF1B, ICA1, DDOST, CRY1, MED6, ANO1, RNF145, ZNF607, RSL24D1, USF1, RAP1GAP, NUBP2, NUDT2, B3GALNT2, ST6GALNAC2, USP5, SLC22A4, UBC, RFPL4AL1, RFPL4A, TSPAN31, TCHHL1, ADCY7,
EOMES, ACBD4, CTDP1, CFI, ZNF436, CCND2, PATL1, KCNK4, HECTD1, SPOCD1, FBXO4, SLC4A2, CXCL17, GOLGA8F, PRNP, HDAC3, RELL2, LCN1, NOL3, RASAL3, EXOSC10, ZPBP2, FCHSD1, FDFT1, UBAC1,
ZNF181, ADH6, MAGEA10, CKLF, TK2, CKLF-CMTM1, OR4D6, PLVAP, NUFIP2, TRMT10B, ARL5B, CD300C, P2RX5, NBEA, YPEL4, DMTN, STAC, AMOTL2, BEND5, IL32, BTG2, RIMOC1, EPB41, DIDO1, PRAME,
MKLN1, RELN, GDAP2, GPR31, GCA, SNPH, FBXO24, MAVS, CDK5, IFI30, HNRNPA2B1, NME1-NME2, DEDD, BUD13, KRTAP10-6, ARMCX4, MAGEA2B, ACP2, APOA2, TNRC6B, ARMC9, DCLRE1B, GCLC, ZYG11B, NBPF6,
OTOP1, PARP8, HEATR9, IL6ST, LBHD2, MORN1, ZNF483, BPIFA1, SNRPD2, COG4, FAM114A2, MFAP3, RNF7, VPS13B, MFSD6L, GZMH, SF3A3, RAB11FIP2, PDHB, ANKHD1-EIF4EBP3, PKD2L1, UBE2Z, ABHD8, HELLS, OLFM2,
CTDSP2, GABRA3, ARL10, RBL1, POLR1G, IL37, SGPL1, TIPE2, N4BP3, RAB13, OBI1, ADGRF3, RABL6, TRIM26, RER1, NEUROD1, GAGE10, TSPAN2, CMC4, ZNF865, CORIN, CT45A5, HEXA, SAMD1, THOC2,
ZNF175, HRURF, ENTPD3, LMO4, XRN2, SOWAHC, SEPTIN10, NUDT17, GBE1, SLC25A29, GLS2, POLR1D, GPR78, NBPF26, FOLR2, NOTCH2NLC, MAP3K4-AS1, VRTN, ABCD4, ARRDC2, SCN8A, COL12A1, IL2RA, HLA-DQB2, ANXA8L1,
GREP1, IGFN1, PRDX5, ASS1, DDIT4L, CLIC6, AKR1C2, FBXO22, GPSM1, NPIPA8, FAM110A, ETNK2, KPTN, ZFAND3, NRAS, DCTD, OR5M9, NGFR, GABBR1, IL23A, SLC61A1, QTGAL, GRK2, KIR2DL4, STRIP2,
RNF152, LMNTD2, UBE2H, IRAK4, FOXE1, POLR2A, MLLT11, PF4, UNC5D, PDK3, SLC2A8, MCF2L, IRX2, GABRB2, XPR1, HSD17B4, TNK2, MAMLD1, NUTM2D, NUTM2B, NUTM2A, OTUD6A, NPHP1, TPI1, CRTAC1,
ARRDC4, CXCL12, CRABP2, FBXO11, SMIM8, RPL10A, RGS9BP, COL16A1, ZNF319, BET1L, SVIL, BLTP3A, UTS2B, RAB40C, HS3ST1, ASPHD1, LILRA4, RNF186, COL25A1, TMSB15C, CBFB, OSGEPL1, SFXN5, ART5, ITGB8,
BMPER, SBNO1, LRRC8A, RFPL2, CBX3, KRT79, LCN9, RGMB, IRF5, LRIF1, AKT1, SNX3, PCGF2, LINC02854, PDE7A, SLITRK4, TOMM40, PGAM4, GAS2L1, GNG11, WDR24, ELANE, ZSCAN20, SLC9A8, HPN,
HSPA1B, RNF222, CYP17A1, GGA3, CNNM4, FCGR3B, SYK, DRD2, LINC02610, LILRB4, MUC1, IDH3B, THRAP3, NCOA1, FES, TMEM50A, NR1H4, CPTP, CRYBA4, KRTAP4-12, PRM2, USP40, CRX, N4BP2L1, XPNPEP2,
ITLN2, ADPRS, KHDRBS1, COQ9, CIAPIN1, SLCO4A1, SPAG17, POU4F3, APOC3, FIRRM, KLHL36, GOLT1A, MAGEA12, CSAG1, SHH, CNN1, PNOC, STX1A, DUT-AS1, ZNF140, SLX9, GRIP2, CEBPB, SPCS2, NDUFC1,
TMEM89, NPRL2, ALG6, OR2I1, DHCR7, HCAR3, GNL3L, LYPD4, DMRTC2, AOAH, DUSP22, SLITRK3, ICE2, TRMT2A, WDR75, SMG6, PFN1, AKT3, DPH2, RUVBL2, WDR5, PRR36, NCAN, CRY2, RPS19BP1,
INSM1, ARNT2, KIR3DL1, S100A5, CCER2, LARP6, SLCO3A1, IKBKB, TRIB2, NCLN, UQCC4, HCN3, OXLD1, PCDH15, HID1, BRD10, CDON, ZDHHC22, SAMD12, RYR3, TRIP13, GUCA1ANB-GUCA1A, PDYN, TRIB1, KLK10,
CDK17, FAM81A, LRRC1, MMP11, SECTM1, SLC5A5, TAMALIN, EPG5, LELP1, ZBTB7A, NIBAN3, NAXE, ZMYND8, ADAP2, TEFM, SPACDR, SKIL, BMP1, ERICH6, MOCS3, DNAJC27, PRMT8, SLC6A4, TBX5, EMC8,
PIGZ, LAMA1, BFSP2, CACNB3, PPP1R16B, H2AB1, KRTAP4-5, KPNA3, SPAM1, GXYLT2, SHD, UNCX, LRRN1, NUPR1, MYO5B, BAG5, CARMIL3, COA8, ZNF385D, TGIF2LX, INAFM2, CHRNA2, LRCH4, AHNAK2, WDR90,
SNAI3, SIGLEC6, ANAPC2, THNSL1, TAOK2, EZH1, LONP1, BBIP1, TRAF3IP2, APOC1, SYMPK, EVC2, OSGIN1, MAP4K2, FZD9, AUP1, CLSTN2, TBX3, MIEF2, INSYN2B, GALR3, NKX3-1, RFX4, WWC2, DIABLO,
GPRIN1, MRGPRF, POM121C, MYO1F, CFAP99, GSPT2, LYRM7, MAS1L, PABPC1, DPM2, PNLDC1, LHX9, CYP4F22, PLIN4, HPS1, SPRY1, ZMYM5, SCAMP4, CDH2, GP1BA, GOLGA3, CXCL3, IL21R, GTF2B, CENPS-CORT,
FUT3, KLF18, INCA1, MRAP2, JKAMP, L3HYPDH, ISM1, NICN1, ZNF554, HSD17B8, GRIFIN, TRMT13, SETMAR, HSD11B2, DDX39B, FOXJ2, MAN2B2, DAAM1, GHDC, SDR16C5, DEFB119, APBB2, OR2T35, HESX1, MTPN,
KRTAP23-1, GPR18, FABP6, PIK3CA, ZNF212, NRSN2, EML3, PLEKHJ1, TREM2, NAV1, BTBD19, ZNF816, KCNQ1, CDCA2, DCAF4, OR51I2, SLC6A18, ADGRE1, IKBIP, ARHGAP42, FDPS, PAX6, RAB43, LIF, TP63,
MED14, ST3GAL2, CRIM1, CCM2, ADAMTS9, B4GALT1, CABP1, TNNI3, MYH1, FAM86B2, FAM86B1, TPM4, OAZ2, LMAN1, SIX3, SYPL1, POF1B, GNAI3, ALKBH7, GLYAT, MUC12, HMGCR, RAMAC, DPM1, CX3CL1,
GRK5, BDP1, MYO1E, NKX1-2, GNG8, SLC45A4, GOSR1, PDGFB, TBC1D10B, AKAP5, SAA2, STARD9, CUTA, UTP18, TBC1D9B, KIF13A, DYRK1B, LAMB1, PPP3CA, GNAT2, CCNL1, PEX2, RAPGEF2, ELOVL6, CENPP,
C4B, C4A, ZNF391, CHL1, GDPD5, ENPP5, ZNF600, CNTNAP5, CYTH2, PIGR, ATE1, MUL1, ZNF320, GABRD, RNASEH2A, PHF7, ZFR, SLC7A14, SGPP2, PRLHR, MATN4, SGSH, AK8, PTPN12, CAMK1G,
IPPK, SERF1A, SERF1B, SNAP25, WDFY4, TLE3, GPR162, ZXDC, SART3, NDUFA8, PPP1R3G, R3HDM2, KDM6A, LFNG, C1QL2, ZKSCAN2, ABLIM3, CD72, LRFN4, CADPS, KCNC3, RBMXL1, KYAT3, ATXN7L3, FST,
USP24, RPS21, HES5, JAK3, GLMN, ITPR2, MX2, SFRP2, CEACAM19, TUSC1, QSER1, DPY19L1, NPAP1, ISCA1, WDR82, LGI4, UBE2E2, DGKD, FOXD4L3, ZNF653, ACVR1, SUPT4H1, KRT86, AJAP1, KCNK13
